Organism: Homo sapiens
Source: Enrichr library ARCHS4 TFs Coexp
Set type: genes whose expression correlates most with the named gene across public RNA-seq samples
Resource: http://amp.pharm.mssm.edu/archs4

Genes (299):
MN1, RP11-586D19.1, RP11-307A17.2, MDM4, C17orf75, RPS23P10, FBXW10, CCDC142, ZSCAN30, PGBD4, RANBP17, KIF6, PCNX4, RHBG, TTC33, CPSF6, ZNF66, RP4-765C7.2, ZNF468, STK31, GSTO2, ZNF160, INPP5B, RP11-551L14.8, ROR2,
INTS6L, ZNF333, RPP38, ZNF716, KCNG4, ZNF542P, C4orf36, FABP5P10, RSPRY1, ZNF26, XRCC2, RP11-718B12.5, NUGGC, ZNF627, CADM1, SLC35F4, ZNF506, PKD2L1, RP11-17M15.2, C18orf32, ZNF566, KCNV1, ZBTB8B, ZNF382, TMEM116,
ANKRD36C, SENP7, DAPK2, RP11-203I2.2, GRIA4, CFAP299, GUSBP5, LRRC57, TCEANC, RP5-1000K24.2, ABHD17AP3, INTU, SF3B1, DCAF16, LYRM7, AP005901.1, ZDHHC24, CYP3A43, RP11-357G3.2, TMEM68, LDHAL6CP, MPPED2, C2orf81, PGBD1, AFG2A,
PCDHA4, ABHD17AP5, KCNJ14, ANKRD30BP2, NONOP2, HCAR1, NPFFR1, PABPC1P11, CLLU1, RP1-34L19.1, RPL5P32, WSB1, GLYATL1B, AC016753.1, FAM216A, MED17, ZNF793, RP11-551L14.4, C12orf60, RP11-77H9.1, ORC4, ZNF430, FBXL20, RP11-270M14.1, ZNF397,
TLCD2, SCAND2P, ZNF37BP, DDX5, C2orf92, THG1L, BCO2, GRM7, ZNF527, C6orf141, KLHL36, RP4-673D20.3, FAM110B, KLHDC1, OVOS2P, ADNP, AKR1B10P2, ZNF772, IFT70B, PRSS27, AIRE, UTP20, ZNF347, AP4S1, RSPH3,
ABRAXAS1, ZBTB25, OR7D2, ARC, RP11-726G1.1, PCBD2, DDX51, CD200, AP006285.2, PCDHB13, POU2F3, TMEM192, C1orf167, COG8, CTD-2542C24.2, ZNF44, RAD9B, IARS2P1, LHX6, LRRC37A7P, MTO1, ERG, CRPPA, GLYATL1P2, RRN3P1,
TNFSF4, TMC7, MGAT4C, DCTN6, CFAP97D1, ZNF713, ZFP14, RP11-749H20.3, SLC16A14, RP11-484L7.2, AP006285.1, UGT2A1, DOCK8-AS1, ZNF665, STX18, ZNF101, FAM110D, USHBP1, SLC36A2, OLAH, POU6F1, RPUSD4, RP11-646I6.3, ZNF519, ZNF432,
DYNAP, LINC02210, RP11-486G15.1, EFCAB3, ST13P20, GRAMD4P3, AC008565.1, ZNF714, VENTXP4, ZNF556, MAS1, ATXN2, TMPRSS11BNL, MRPS21P8, HNRNPDL, ABHD17AP4, BNIP3P37, MYL10, RP11-365F18.3, ADGRD2, XKR9, TRIM73, SEMA3A, ZNF583, SH2D6,
FRRS1, CA5A, CTC-281F24.3, CDCA8, PXYLP1, PLPP2, MSH5, GAPT, RP11-153I24.5, FBXW12, CEP135, ZNF791, ZNF445, SPACA7, RP11-599J14.2, AL353898.1, KIR3DX1, UQCRHL, RP11-526A4.1, TCEANC2, SLC27A5, WDFY2, OPHN1, TPTE2P2, FAM106A,
DLX1, RP13-401N8.3, RP11-15B17.2, PACRGL, WASHC2EP, ZNF594, CABP4, SPATA6L, COX18, TRGVB, MTX3, GLB1L3, HAUS3, CTD-2026D20.3, ZNF850, PJVK, TSLIG3C, N4BP2L2, CIBAR1P2, GRK3, ZNF969P, TOGARAM2, PCDHB1, EIF4EP5, ZRANB2,
MRPS17P1, PCDHB9, SLFN12L, ACOT11, RP11-153M7.3, AMD1P4, ATP1A4, MCF2L2, ZNF891, MAP3K13, ZNF169, SLC30A2, PRORSD1P, OTUD6A, IZUMO2, ZNF266, CEACAM22P, ZNF79, CCDC122, CTD-2265D6.2, FAM221A, PBOV1, CSTF3, SHPRH, ZDHHC15,
ZNF224, GTF2IRD2, RP11-52B19.1, GSG1, POU3F3, CMC2, FAM153CP, YWHAQP5, ZNF8, SLIRP-OT1, ZNF268, RP11-485M7.1, MIEF2, CTD-2245F17.3, ANKRD26, KLHL7, DBT, CEP290, TJAP1, KB-1980E6.2, OACYLP, MORC2, ACOXL, PDCD6IPP2

Gene set: ZNF558 human tf ARCHS4 coexpression
